Gene-disease associations from all sources, text mining included, DisGeNET
Organism: Homo sapiens
Each line gives the genes, then the name.

KCNJ11, ABCC8, PTF1A -> DEND syndrome
SMOC2 -> DENTIN DYSPLASIA, TYPE I, WITH EXTREME MICRODONTIA AND MISSHAPEN TEETH
BLM, MAPK8, DHX37 -> DERMATITIS HERPETIFORMIS, FAMILIAL
FLG, FLG-AS1 -> DERMATITIS, ATOPIC, 2, SUSCEPTIBILITY TO
LEMD3 -> DERMATOFIBROSIS LENTICULARIS DISSEMINATA, ISOLATED
ADGRE2, TCN2, DDU -> DERMODISTORTIVE URTICARIA
WAC -> DESANTO-SHINAWI SYNDROME
CANT1 -> DESBUQUOIS DYSPLASIA 1
XYLT1 -> DESBUQUOIS DYSPLASIA 2
DHDDS -> DEVELOPMENTAL DELAY AND SEIZURES WITH OR WITHOUT MOVEMENT ABNORMALITIES
DPH1 -> DEVELOPMENTAL DELAY WITH SHORT STATURE, DYSMORPHIC FEATURES, AND SPARSE HAIR
PHIP, IRAK1BP1 -> DEVELOPMENTAL DELAY, INTELLECTUAL DISABILITY, OBESITY, AND DYSMORPHIC FEATURES
GDF5 -> DEVELOPMENTAL DYSPLASIA OF THE HIP 1
AQP2 -> DIABETES INSIPIDUS, NEPHROGENIC, AUTOSOMAL DOMINANT
AQP2 -> DIABETES INSIPIDUS, NEPHROGENIC, AUTOSOMAL RECESSIVE
AVP -> DIABETES INSIPIDUS, NEUROHYPOPHYSEAL, AUTOSOMAL RECESSIVE
IL2RA -> DIABETES MELLITUS, INSULIN-DEPENDENT, 10
CTLA4, IDDM13 -> DIABETES MELLITUS, INSULIN-DEPENDENT, 12
INS, IGF2, INS-IGF2 -> DIABETES MELLITUS, INSULIN-DEPENDENT, 2
HNF1A, HNF1A-AS1 -> DIABETES MELLITUS, INSULIN-DEPENDENT, 20 (disorder)
CCR5 -> DIABETES MELLITUS, INSULIN-DEPENDENT, 22 (disorder)
IDDM4, BBS1, HLA-DQB1, INS, SDHAF2 -> DIABETES MELLITUS, INSULIN-DEPENDENT, 4
SUMO4, TAB2 -> DIABETES MELLITUS, INSULIN-DEPENDENT, 5
NEUROD1, IDDM7, SUMO4 -> DIABETES MELLITUS, INSULIN-DEPENDENT, 7
IDDM8, IGF2R -> DIABETES MELLITUS, INSULIN-DEPENDENT, 8
AP4B1-AS1 -> DIABETES MELLITUS, INSULIN-DEPENDENT, SUSCEPTIBILITY TO
CAPN10 -> DIABETES MELLITUS, NONINSULIN-DEPENDENT, 1 (disorder)
PSMD9 -> DIABETES MELLITUS, NONINSULIN-DEPENDENT, 2 (disorder)
TBC1D4 -> DIABETES MELLITUS, NONINSULIN-DEPENDENT, 5
GCK -> DIABETES MELLITUS, NONINSULIN-DEPENDENT, LATE-ONSET
TRNL1 -> DIABETES MELLITUS, NONINSULIN-DEPENDENT, MATERNALLY TRANSMITTED
PPARG -> DIABETES MELLITUS, NONINSULIN-DEPENDENT, MODIFIER OF
KCNJ11, INS, ABCC8 -> DIABETES MELLITUS, PERMANENT NEONATAL, WITH NEUROLOGIC FEATURES
ABCC8 -> DIABETES MELLITUS, TRANSIENT NEONATAL, 2 (disorder)
KCNJ11, ABCC8 -> DIABETES MELLITUS, TRANSIENT NEONATAL, 3 (disorder)
IRS2 -> DIABETES, TYPE II, SUSCEPTIBILITY TO
RPL26 -> DIAMOND-BLACKFAN ANEMIA 11
RPL15 -> DIAMOND-BLACKFAN ANEMIA 12
RPS29 -> DIAMOND-BLACKFAN ANEMIA 13
TSR2 -> DIAMOND-BLACKFAN ANEMIA 14 WITH MANDIBULOFACIAL DYSOSTOSIS
